Transcription factor: Usf1 (upstream transcription factor 1)
Species: Mus musculus
Database: TransmiR v3, ChIP-seq

Level 1: binding at a predicted promoter (124):
- mmu-let-7b
- mmu-let-7c-1
- mmu-let-7c-2
- mmu-mir-101c
- mmu-mir-10a
- mmu-mir-1191b
- mmu-mir-12180
- mmu-mir-12182
- mmu-mir-12188
- mmu-mir-12193
- mmu-mir-12195
- mmu-mir-12197
- mmu-mir-12199
- mmu-mir-12201
- mmu-mir-1231
- mmu-mir-125b-2
- mmu-mir-126a
- mmu-mir-1291
- mmu-mir-138-2
- mmu-mir-142b
- mmu-mir-144
- mmu-mir-146b
- mmu-mir-1668
- mmu-mir-185
- mmu-mir-1893
- mmu-mir-1900
- mmu-mir-1941
- mmu-mir-1942
- mmu-mir-1946b
- mmu-mir-1950
- mmu-mir-1956
- mmu-mir-1963
- mmu-mir-1966
- mmu-mir-1970c
- mmu-mir-1983
- mmu-mir-23b
- mmu-mir-24-1
- mmu-mir-27b
- mmu-mir-2861
- mmu-mir-296
- mmu-mir-298
- mmu-mir-3063
- mmu-mir-3074-1
- mmu-mir-3083b
- mmu-mir-3086
- mmu-mir-3098
- mmu-mir-3103
- mmu-mir-32
- mmu-mir-331
- mmu-mir-338
- mmu-mir-3473d
- mmu-mir-3473e
- mmu-mir-3960
- mmu-mir-3968
- mmu-mir-451a
- mmu-mir-484
- mmu-mir-497b
- mmu-mir-5107
- mmu-mir-5113
- mmu-mir-5124a
- mmu-mir-5615-1
- mmu-mir-5623
- mmu-mir-5627
- mmu-mir-6236
- mmu-mir-6386
- mmu-mir-6396
- mmu-mir-652
- mmu-mir-6914
- mmu-mir-6915
- mmu-mir-6921
- mmu-mir-6922
- mmu-mir-6926
- mmu-mir-6930
- mmu-mir-6936
- mmu-mir-6937
- mmu-mir-6938
- mmu-mir-6939
- mmu-mir-6943
- mmu-mir-6954
- mmu-mir-6963
- mmu-mir-6980
- mmu-mir-6981
- mmu-mir-6990
- mmu-mir-6993
- mmu-mir-7001
- mmu-mir-7005
- mmu-mir-7009
- mmu-mir-7012
- mmu-mir-7024
- mmu-mir-7038
- mmu-mir-7043
- mmu-mir-7048
- mmu-mir-705
- mmu-mir-7055
- mmu-mir-7058
- mmu-mir-706
- mmu-mir-7060
- mmu-mir-7073
- mmu-mir-7085
- mmu-mir-7088
- mmu-mir-7115
- mmu-mir-719
- mmu-mir-7212
- mmu-mir-7225
- mmu-mir-7227
- mmu-mir-7235
- mmu-mir-762
- mmu-mir-7650
- mmu-mir-7651
- mmu-mir-7654
- mmu-mir-7655
- mmu-mir-7656
- mmu-mir-7663
- mmu-mir-7671
- mmu-mir-7673
- mmu-mir-7674
- mmu-mir-7677
- mmu-mir-7687
- mmu-mir-7688
- mmu-mir-8096
- mmu-mir-8099-1
- mmu-mir-8115
- mmu-mir-8120
- mmu-mir-99a

Level 2: binding at a promoter supported by high-throughput data (99):
mmu-let-7a-1 mmu-let-7d mmu-let-7f-1 mmu-let-7i mmu-mir-101b mmu-mir-103-1 mmu-mir-106b mmu-mir-10b mmu-mir-1191a mmu-mir-1192 mmu-mir-140 mmu-mir-142a mmu-mir-143 mmu-mir-145a mmu-mir-147 mmu-mir-148a mmu-mir-148b mmu-mir-15a mmu-mir-16-1 mmu-mir-181a-1 mmu-mir-181a-2 mmu-mir-181b-1 mmu-mir-181b-2 mmu-mir-186 mmu-mir-188
mmu-mir-1894 mmu-mir-1929 mmu-mir-1938 mmu-mir-1947 mmu-mir-22 mmu-mir-221 mmu-mir-222 mmu-mir-223 mmu-mir-23a mmu-mir-24-2 mmu-mir-25 mmu-mir-27a mmu-mir-3064 mmu-mir-3082 mmu-mir-3084-2 mmu-mir-3088 mmu-mir-3092 mmu-mir-3094 mmu-mir-30d mmu-mir-320 mmu-mir-324 mmu-mir-339 mmu-mir-343 mmu-mir-3535 mmu-mir-361
mmu-mir-362 mmu-mir-500 mmu-mir-501 mmu-mir-5100 mmu-mir-5121 mmu-mir-5128 mmu-mir-532 mmu-mir-5619 mmu-mir-5625 mmu-mir-615 mmu-mir-6407 mmu-mir-6418 mmu-mir-664 mmu-mir-671 mmu-mir-6769b mmu-mir-6904 mmu-mir-6908 mmu-mir-6910 mmu-mir-6911 mmu-mir-6913 mmu-mir-6916 mmu-mir-6920 mmu-mir-6935 mmu-mir-6966 mmu-mir-6975
mmu-mir-6977 mmu-mir-6979 mmu-mir-6994 mmu-mir-6998 mmu-mir-700 mmu-mir-7042 mmu-mir-7054 mmu-mir-7059 mmu-mir-707 mmu-mir-7077 mmu-mir-7078 mmu-mir-7089 mmu-mir-7092 mmu-mir-7093 mmu-mir-7116 mmu-mir-761 mmu-mir-7669 mmu-mir-7a-1 mmu-mir-8094 mmu-mir-8101 mmu-mir-8104 mmu-mir-8116 mmu-mir-877 mmu-mir-93
